# FOXK2 (forkhead box K2)

Organism: Homo sapiens
Source: ChEA3 tissue library, retina
Content: genes co-expressed with the factor in samples of this tissue

Co-expressed genes (300):
MYBBP1A, CLUH, DUS1L, GATAD2A, HCFC1, CEP131, ACLY, KHSRP, ZNF598, RPTOR, ADNP2, VARS1, CCNE1, UBE2O, GTF3C1, SBF1, GSPT1, FASN, CDC42BPB, RANBP1, CDR2L, BLTP2, CLTC, ELAC2, GRB2,
ARMC7, SIPA1L3, NBEAL2, FLII, CTDP1, LRRC59, LOC102724560, RTEL1, XPO6, SAMD1, TAF4B, DAZAP1, TCOF1, EFTUD2, ZC3H4, NMT1, TYK2, KPNB1, FBXW4P1, AUP1, HUWE1, ATXN2L, CDT1, NARS1, MAST3,
NME2, PFAS, LARP1, TUBG1, CD7, AXIN1, REXO1, RAB8A, EXOSC5, HIRA, WIZ, CBS, ANKRD11, POLG, P2RX5, MYO1C, PRPF31, PYCR1, COLGALT1, PKN1, NAT9, TRABD, RAC3, SMG5, TOP3A,
PLEKHM2, BRD4, PSMD12, TIMM22, SNAI3, ZC3H18, EPOP, FAHD1, NT5C3B, AHCY, FBXO46, C1QL4, MINK1, UPF1, ZBED4, SSBP4, SH3GL1P1, SP6, CSNK1D, SEC16A, EPG5, GARS1, NANP, STK4, DIDO1,
ZNF8-ERVK3-1, CRK, HROB, TOMM22, CNOT1, EPOR, LRRC45, CBARP, HASPIN, RNF126, SLC25A1P5, TCF3, ELK1, PCBP2P1, PSMD11, CCDC137, NEURL4, DIAPH1, PPP6R1, GNL3L, MVD, CCDC134, ATAD3A, MED26, DVL1,
PCNT, MAP3K10, ZNF335, FP325331.1, ACACA, USP9X, AP3D1, ITPR3, EEF2, NR2F6, SLC39A14, RP5-1073F15.1, STRN4, SIN3B, KPTN, TSR1, SLC35F2, EGLN2, RPL7AP65, CH507-9B2.5, KCTD17, RPS2, EIF4A1, MICAL3, MTA1,
CTU2, CSNK2A1, LGALS2, CIZ1, MCM5, AC255361.1, PSMD3, SENP3, FAM50A, STK11, TP53TG5, TICAM1, TBCD, TMPRSS9, EIF3B, DBNDD1, DHX34, YTHDF1, POLD1, CBX6, ABCA3, ELAVL1, NOTUM, SLC35G6, KPNA6,
KPNA2, EXOC7, NF2, MLX, GCN1, EIF4G1, JAG2, VCF1, ATXN7L3, PABPN1L, STAU1, TNFRSF10A, ADCK2, SMURF2P1, PSMC4, RPS6KA1, MAP2K7, BOP1, UBE2Z, MAFG, CANT1, KRT18P5, ACP4, RP11-552F3.12, ZNF324B,
POLR3H, RP11-45M22.4, PRR14L, LONP1, SETD1A, RP11-635N19.2, PDGFB, EIF5A, RFNG, CSK, MAPK12, KIF7, P4HB, TMEM190, TOMM40, TMEM54, CYB561, MCOLN1, ADM2, IGF2R, KMT2B, WDR4, DVL2, GTPBP3, CTC-507E2.2,
RP11-28B23.1, EIF4A3, SPATC1, TUFM, MEX3D, CARM1, FTSJ1, PPP1R9B, CLTCL1, AC012314.19, SACK1G, LETM1, IARS1, RGL3, CAPZB, TFE3, LLGL1, SBNO2, ARRDC2, GART, BOLA2B, BCORL1, NDEL1, ZNFX1, RGS19,
MORC2, E2F1, LZTR1, CSNK1G2, NUP210, PFN1, JOSD1, ZNF749, AC138744.2, CCNF, LA16C-60H5.7, MED14, PPEF2, MYO9B, EBP, MEIOB, DHX33, RPA1, MYBL2, CT476828.21, CT476828.5, INTS1, ANKRD40, SF3A1, CALR,
PPAN-P2RY11, POLRMT, SLC16A13, MTHFD1L, ZNF296, NUP62, CRELD2, EPRS1, RBFA, AKAP1, TCF15, PALB2, PHB1, KIFC2, RP1-47A17.1, RANGAP1, RPL26P35, CHAC1, FBXL19, FOXK1, TARS1, SLC4A11, PRKAG2, MAST2, LRP5L
